Organism: Drosophila melanogaster
Source: FlyBase phenotype annotations (phenotypic class, or the anatomical structure affected)

Genes whose perturbation gives this phenotype (6):
- aop (anterior open): aop<e2d> (embryonic stage) PMID:8575295
- apt (apontic): apt<41> PMID:9310327; apt<167> PMID:9310327
- cnc (cap-n-collar): cnc<05561> (larval stage) PMID:7867505; cnc<VL110> (larval stage) PMID:7867505; cnc<VL70> (larval stage) PMID:7867505; 1 more
- EcR (Ecdysone receptor): EcR<318> PMID:9310327
- N (Notch): N<l1N-ts1> PMID:8575321; N<int.hs> PMID:8575321
- Ser (Serrate): Ser<RX106> PMID:10101132

Further genes annotated to more specific terms (5):
- hid (head involution defective)
- Ero1L (Endoplasmic reticulum oxidoreductin-1-like)
- cact (cactus)
- ea (easter)
- btd (buttonhead)

Phenotype: dorsal pouch
Epidermal pouch in the head of the embryo or larva.
Identifier: FBbt:00005807
Parent terms: is a epidermis
Child terms with annotated genes: embryonic/larval dorsal pouch (4); embryonic dorsal pouch (1)
